Gene list: catecholamine transport
Species: Homo sapiens
Database: Harmonizome dataset GO Biological Process Annotations 2025
Description: The directed movement of catecholamines, a group of physiologically important biogenic amines that possess a catechol (3,4-dihydroxyphenyl) nucleus and are derivatives of 3,4-dihydroxyphenylethylamine. (Gene Ontology, GO_0051937)
Link: http://amigo.geneontology.org/amigo/term/GO:0051937
Set type: biological process
Association: gene-biological process associations from curated gene annotations
Measurement: association by literature curation

Genes (8):
- SLC22A1 (solute carrier family 22 member 1)
- SLC6A3 (solute carrier family 6 member 3)
- SLC29A3 (solute carrier family 29 member 3)
- SLC22A2 (solute carrier family 22 member 2)
- SLC29A4 (solute carrier family 29 member 4)
- SLC18A2 (solute carrier family 18 member A2)
- SLC22A3 (solute carrier family 22 member 3)
- SLC6A2 (solute carrier family 6 member 2)
